Organism: Homo sapiens
Source: ChEA3 tissue library, lung
Content: genes co-expressed with the factor in samples of this tissue

Co-expressed genes (300):
USP32P3, TBX15, RPSAP23, KRASP1, TRIM34, RPL29P24, CCDC144CP, RP3-406A7.1, ATP5F1BP1, NPM1P43, AC108039.1, ZNF697, RPS4XP6, PAICSP2, RP11-347C18.1, EEF1A1P27, RP5-837J1.1, RPL10L, HNRNPA1P43, CDV3P1, RP11-543E8.2, RP6-29D12.3, FRG1, RPS8P3, RPS15AP9,
RP11-92C4.4, RPSAP31, KRT8P10, ACTR3P3, RPS15AP25, KRAS, HSP90B2P, RP11-759L5.2, PGAM1P2, AC068137.13, RP11-343B5.1, LA16C-3G11.7, RP11-824M15.3, RP11-109P14.8, HSPA1L, RP11-164H5.1, RP11-204K16.1, RPL7P5, KRT18P43, AC017079.3, EEF1A1P12, RP11-147K6.2, MT1P3, RP11-39C10.1, BEND4,
FTH1P5, RP11-334L9.1, ANP32AP1, RPS4XP21, RP11-329A14.2, ATP5PBP7, RPS4XP17, RPSAP28, POTEKP, RP11-549B18.3, ATP5MC2P1, EEF1A1P10, RP4-580O19.2, TUBB4BP7, RP11-369G6.2, AC006445.6, RPLP1P11, RP11-1217F2.1, RP11-352B15.5, CTD-2122P11.1, RP11-28P17.3, RPSAP25, CTD-2061E19.1, ACTG1P21, BTF3P7,
NPM1P49, RP11-451J24.1, ACTBL2, RP11-249C24.12, AC092569.2, LIPJ, EIF4A1P6, RP11-538P18.1, RPL4P3, AKAP12, COX5BP1, HERC2P10, RP11-214N15.5, RP11-76H14.5, RPL4P4, RPS3AP22, RPL34P33, RANP3, RPL17P20, SAR1AP1, CTC-398G3.2, NPM1P8, RPL18P13, AF131215.1, AC114755.4,
RPS23P7, RP6-218J18.2, RP11-672L10.5, WDR82P2, FCF1P4, RP1-146I3.1, RP11-567G24.1, RP11-388B24.4, RP1-305G21.1, FBXL21P, RP3-486I3.4, DPP3P1, CTC-756D1.1, AC104076.2, RP11-796L2.1, ABCG4, RANP4, PGK1P2, WARS2, RPLP0P6, AC099535.4, CAP1P2, PSMD8P1, HSD3BP1, RP1-91J24.1,
PRKAR1AP1, CNN2P10, FTH1P2, EIF4A1P10, NUCLEOLINP2, EEF1B2P2, SLC25A5P8, RP11-305L7.5, PRR13P4, RP5-1158E12.2, B3GNT2P1, RPS17P2, RP11-438O11.1, CYCSP29, SDC4P, HSPA8P14, ZFP57, RPL7P11, RPL7AP66, NBPF20, RPL36AP6, NBPF10, RP11-481K9.4, MTND5P10, CLUHP6,
UBBP1, RP11-157J24.1, ACTBP11, AP1B1P2, CDC27P2, KRT8P24, RP11-543B16.2, DMRTC1, EIF3EP1, RP11-389O22.4, GABRA3, TMCO5B, GMFBP1, RP11-392C20.1, PKMP1, PDIA3P1, RP11-313E4.1, TBX20, RIOK3P1, ZDBF2, RP11-307I14.2, GAPDHP44, RP11-166J22.1, NDUFA3P2, RPL12P31,
WSCD1, RP4-724P12.1, ACTN4P1, RP11-72K17.1, SACS, RP4-803A2.1, RP11-173M1.3, CTB-85P21.1, MTHFD2P7, GAPDHP65, RP11-100E13.3, IGHVII-22-1, ALDOAP2, RP11-215P8.1, CTD-2132H18.3, SERBP1P6, HNRNPA1P46, RP11-726G23.11, HNRNPA1P18, RAD23BP2, RP11-642E20.3, EEF1A1P38, OR8L1P, RPL17P51, LHX1,
RP11-296A18.5, RP11-77P16.1, MTHFD2P5, RPSAP11, EEF1A1P29, SLC12A5, HINT1P2, RP3-352A20.1, HNRNPH1P2, RP11-229A12.2, NUS1P4, RP11-384B12.2, LIN28AP1, VDAC1P10, TUBB4BP2, RP11-795H16.2, OR6C64P, SLC25A5P5, GAPDHP51, SRRM4, COL11A2P1, RPL5P29, RP11-415I12.2, RP13-75G22.1, RP11-738O11.9,
HSP90AA6P, HOXB13, RP11-157E21.3, RP1-3E10.2, PHGDH, FBXL2, RP11-286H14.4, SCDP1, DCAF8L2, RP11-293B7.1, OR2D3, RPL21P6, RP11-716A19.3, CCNQP2, ATP6V1E1P1, CTA-714B7.4, DPP3P2, CTC-512J14.7, MRPL2P1, CHCHD3P1, HSPA8, RP11-58K22.2, AC006028.11, RP11-467N20.7, RP11-629O4.1,
ALDH7A1P3, OR10H5, MTRNR2L13, CTD-3051L14.13, ST13P18, RPL6P2, BORCS8, AC000077.2, PA2G4P1, OR10A4, NIN, KRTAP12-4, AC016712.2, BSX, HNRNPA3P15, RP11-23J9.3, RAP1BP1, CTD-2313D3.1, RP11-540B6.3, PKMP2, IMMTP1, RRP1B, PKLR, NACA3P, RP11-662I13.1,
CCDC13, OR4F8P, RP11-1036E20.7, SLC5A3, IMPDH1P11, SIGLEC26P, RP11-355K23B.1, RP11-603K19.1, RP11-322A17.1, API5P2, CTD-2593A12.4, RP11-185N2.1, HNRNPH1P3, KRTAP4-16, MDN1, SNRPCP15, KCNJ5, CH507-9B2.5, KMT2A, RP11-578F21.4, OR7E97P, HMGA1P6, PIGFP1, CARD10, AC009413.2

Transcription factor: FOXR1 (forkhead box R1)
